Organism: Homo sapiens
Source: Harmonizome dataset GEO Signatures of Differentially Expressed Genes for Diseases
Set type: disease perturbation
Association: gene-disease associations by differential expression of gene following disease perturbation
Measurement: gene expression by microarray

Increased expression (300):
USP4, SFT2D2, IKBKG, SLC52A1, SON, SPRING1, TMUB2, LYPLA2, CTBP1, GPR153, PIAS3, RCN1, TXNL4B, RNASEH2B, CD81, NEK3, SEPTIN7, TPMT, CD63, ABCC10, SERPINB9, FICD, RBM25, ARPC2, ZNF710,
CNOT7, MTDH, MTF1, RAD17, GOLGB1, ARL1, MRPS10, PDS5B, CAPZA2, SCLY, SHLD2, CLIP1, CLASP1, CNNM3, PPP1R12A, CAPN2, EPS15, PIGCP1, SHOC2, TUT7, TCP10L, ERP44, WASHC5, LYPLA1, RAB11FIP5,
PGPEP1, CHMP1A, TOX, CES2, MOGS, DHDDS, GALNT1, ERBIN, SLC75A1, SREBF2, DENND4B, ATP2A2, HMGN4, DYNC1H1, NDUFA6, CACTIN, SLC46A3, TCF20, MIA3, CYB561D2, POLDIP3, DCTN5, B4GALT5, ZKSCAN5, ARID5B,
MAP3K11, CHRNA5, RBBP6, SGPP1, TANK, TYW1, TRAPPC2L, GOLPH3, TMEM222, AAMP, SDHB, UBE2D4, ISOC1, SP100, RAB11A, GNE, GGA1, CROT, ZNF80, TRAPPC9, SAMD14, EIF2B1, HACD2, ACTA2, COPS7B,
GNPTAB, ANKRD17, ITSN2, DYNLRB1, SIRT5, LRP10, LARP7, DUSP12, SCYL2, AP3S1, CSRP1, C2, RTL8C, NTAN1, MYD88, MYL12A, TAF1B, B3GNT1, OGFOD3, MR1, PPP2R2B, NOTCH1, GOLGA7, AQP6, EML2,
MCM3AP, POTEKP, TNIP2, AATF, TBK1, BRD4, RABEP2, MOB1A, MLLT10, RETREG2, MCM9, CDC42EP3, TDRD7, RAB1B, NKG7, SLC4A4, NFX1, NUDT17, SDF2, CASC3, ZNF277, PANK3, CEP350, UFM1, MAP3K7,
PFDN1, LASP1, COPS7A, OPA1, SCAMP1, CCDC88C, ZC3H11A, CBFA2T2, GBP2, TRAM2, PIP4K2C, TRIM21, PGAP3, PWP1, DGCR8, GEMIN7, SYT11, SERPINF2, MAML1, DIABLO, HEATR6, VPS4A, EFHD2, RPP38, GAGE6,
SMARCA2, NOTCH2, INPP5E, PTP4A2, PLEKHJ1, MAP4, ABTB2, ZNF430, CYTH4, PRDM1, VEZF1, ZNF839, ZNF195, SLC16A6, ENPP4, PCGF1, RRAGA, IPPK, ATG5, JAKMIP2, MUL1, CSK, UBN1, FHIP2B, BECN1,
CASP4, ZNF16, GJB3, ZNF137P, KRT32, KCNJ5, MCRS1, TMEM163, DMPK, BLOC1S1, UFD1, RGS3, WWOX, PTCD1, TBC1D13, POLG, UBE3A, IFITM3, ACAT2, RFESD, TRIP4, SRPRB, ITGAL, B4GALNT1, PCF11,
ARHGAP25, GOSR1, TBX21, BRD3, ATG13, SMARCC1, TERF1, TMED3, GRM4, KPNA3, ANXA11, ZNF468, HLA-DQB2, PXK, BMI1, C2orf42, ALG5, MTMR9, UBE2W, STOM, TMEM53, PTPRC, LPCAT1, WSB2, ZNF148,
BTRC, USP8, GAK, GPC3, NTSR1, RSF1, ELMO2, TTC38, ELOA, PRPH, PTPN2, VPS13C, THAP12, NAA60, FOXN2, TMCO1, FUBP3, UGCG, AGFG1, PRDM4, ZNF438, CFL1, CPT1A, RMC1, SLC67A1-AS,
ANKMY2, CCL5, DNAJC8, GSE1, MAP4K5, RBM23, PAFAH2, IL27RA, LSS, BAZ1A, SNW1, ZNF778, POLR1B, ARHGEF15, MLN, ACBD3, FBXL15, INPP5F, CASP7, B4GALT2, ZNF473, RAB14, UGGT1, NBN, RNPEPL1

Decreased expression (300):
ATP5MG, COX7A2L, RPLP0, LDHB, RBMX, POLR2C, ATP5F1C, ERGIC3, NPM1, NDUFA10, SLC7A6, DGKA, RPL36A, NONO, LYRM4, KARS1, C19orf53, TOR1A, CLK3, SETD3, TRIAP1, ARHGEF7, NOSIP, GTF3A, APEX1,
CMC2, ERP29, FBL, CALU, NDUFB11, EIF6, PHB2, ADPRM, COX7C, LUC7L, MALT1, RPS13, VDAC2, CCT8, SLC38A2, PANK4, FXR1, CLINT1, UXT, RANBP9, LGALS8, QARS, SNRPD2, BACH2, LEPROTL1,
SERP1, LSM7, RPL28, VAPA, PHYH, RPS15, PABPC1, NSA2, GNAS, EIF3E, SLC25A5, NKRF, PLCG1, HINT1, PSMC1, IST1, EIF4B, NDEL1, PCYOX1L, LGTN, RPLP1, CCNG1, IDH3B, RPL31, RPL32,
FLT3LG, C14orf93, OSGEP, RRP1B, CSNK1A1, ATP5MJ, SFMBT1, COX7CP1, SERBP1, UBE4B, RPL22, GTF2F1, PRKCA, MCUB, TRPC4, MYG1, ZNF142, H2AZ2, INPP4B, UQCRH, EIF3H, EEF2, RPL19, RACK1, PJA1,
SLC25A3, RNF138, RPS10, CASP9, PSMD6, SF3A3, MRPS7, RPS20, RPSA, EEF1B2, CD48, CRLF3, RPS16, SNAPC2, TFIP11, GOLGA8B, NEDD9, ELMO1, EIF3B, PSMB4, POLR1D, AQP3, ADSL, ACTG1, RPL29,
FOXJ2, CMC4, PQBP1, TXK, YIPF5, HUS1, ATG3, ZBTB16, RPL4, SSR4, RPS19, PTEN, HEBP2, CCNI, PALS1, RMND5B, EIF5, PARL, RPS18, HSP90AB1, SNHG32, AHCY, PSMA7, TAB2, SND1,
EML4, RPL10A, YJU2B, ZMYM4, R3HDM1, ZDHHC3, RPS8, POLR1E, PNP, SNX4, RPL12, SNU13, RPL13, EIF3D, PRDX6, RTRAF, RPS24, NMD3, AP3M2, NECTIN2, ACAA1, CACYBP, EPM2A, BCL11B, POLB,
CD248, RPL24, SPTBN1, TRIT1, METAP1, MZT2B, MAN1C1, GPX7, EIF3L, RPL7A, XRCC1, RIT1, FIS1, RHOH, MORC4, GRHPR, LRRC37A, PAFAH1B2, DRG1, NCKIPSD, UXS1, MYDGF, CCT4, UBA52, ENY2,
KIF5B, HSPA8, PKIA, NARS1, EDEM1, PDK3, RPS7, RABEP1, JTB, SIAH1, ATXN7L3B, TWF2, RAX, JAM3, CLTA, RPS3A, SLC44A5, RPL11, RPL3, SNRPE, RPL27, BBC3, RPS21, MCAM, SPCS1,
CCNH, TRIM28, CLNS1A, FIP1L1, LPP, IMPDH2, MAPRE1, AKAP7, ZFAND1, DCUN1D2, TTC19, ATF4, PRORP, PPIA, ITPR1, RBM19, DCTN4, RPS5, YBX1, UBE2D3, ADK, GTF3C2, UBE2E1, TMED10, RAB33A,
MTMR1, KLHL3, CRYBG1, GSS, SLC30A5, MAX, SELENOT, H1-2, TRIB2, TPK1, TAF9B, ZNF706, THPO, SEPTIN6, TNKS2, EEIG1, MRPL34, NPM3, GNL3, AGBL5, ZFTA, ITGAE, PLXDC1, RPL23A, PGK1,
LUZP1, COPS6, ATP5PO, TRDMT1, IL4R, SFXN1, PGGHG, SUCLG2, PITRM1, RPL13A, DDX11, GMCL1, SAP130, CENPN, IVNS1ABP, TAFAZZIN, CRYBA2, EIF4A1, BICDL1, KYAT3, ABHD5, CERS6, CREM, THG1L, NXT1

Gene set: LGLL - Large granular lymphocytic leukemia_Peripheral blood mononuclear cell_GSE10631
Study: GSE10631
Link: http://www.ncbi.nlm.nih.gov/geo/query/acc.cgi?acc=GSE10631
